endolysosome membrane
Macaca mulatta, Gene Ontology annotations

The lipid bilayer surrounding an endolysosome. An endolysosome is a transient hybrid organelle formed by fusion of a late endosome with a lysosome.

Identifier: GO:0036020
Synonyms: endolysosomal membrane
Parent terms: is a lysosomal membrane; is a endosome membrane; part of endolysosome
Aspect: cellular component
Evidence codes: IEA electronic annotation

Genes annotated directly (3):
- ATG16L1 (autophagy related 16 like 1): is active in, IEA
- RNF167 (ring finger protein 167): is active in, IEA
- STING1 (stimulator of interferon response cGAMP interactor 1): is active in, IEA

Genes annotated directly: located in, IEA (8):
AP2A1, AP2A2, SLC15A4, TASL, TLR7, TLR8, TLR9, TPCN2
